Gene list: DOXORUBICIN
Species: Homo sapiens
Database: Enrichr library DGIdb Drug Targets 2024
Set type: protein targets of a drug or compound
Resource: https://dgidb.org/

Genes (110):
- SLCO4C1 (solute carrier organic anion transporter family member 4C1)
- CYP3A4 (cytochrome P450 family 3 subfamily A member 4)
- SERPINA6 (serpin family A member 6)
- ABCB11 (ATP binding cassette subfamily B member 11)
- TAF1 (TATA-box binding protein associated factor 1)
- PIK3CB (phosphatidylinositol-4,5-bisphosphate 3-kinase catalytic subunit beta)
- IL11 (interleukin 11)
- CCND1 (cyclin D1)
- AKR7A2 (aldo-keto reductase family 7 member A2)
- SP3 (Sp3 transcription factor)
- ABCG2 (ATP binding cassette subfamily G member 2 (JR blood group))
- NR1I2 (nuclear receptor subfamily 1 group I member 2)
- ABCA1 (ATP binding cassette subfamily A member 1)
- BRAF (B-Raf proto-oncogene, serine/threonine kinase)
- SLC13A3 (solute carrier family 13 member 3)
- XDH (xanthine dehydrogenase)
- CASP3 (caspase 3)
- CD274 (CD274 molecule)
- RPSA (ribosomal protein SA)
- KLC3 (kinesin light chain 3)
- GSTA2 (glutathione S-transferase alpha 2)
- MSH2 (mutS homolog 2)
- GADD45A (growth arrest and DNA damage inducible alpha)
- TOP1 (DNA topoisomerase I)
- MTR (5-methyltetrahydrofolate-homocysteine methyltransferase)
- GSTM3 (glutathione S-transferase mu 3)
- TET2 (tet methylcytosine dioxygenase 2)
- TOP2A (DNA topoisomerase II alpha)
- ERCC2 (ERCC excision repair 2, TFIIH core complex helicase subunit)
- GALNT14 (polypeptide N-acetylgalactosaminyltransferase 14)
- MYB (MYB proto-oncogene, transcription factor)
- CYP1B1 (cytochrome P450 family 1 subfamily B member 1)
- CLCN6 (Cl-/H+ antiporter 6)
- NT5E (5'-nucleotidase ecto)
- ZEB1 (zinc finger E-box binding homeobox 1)
- SLC22A7 (solute carrier family 22 member 7)
- BAX (BCL2 associated X, apoptosis regulator)
- TPMT (thiopurine S-methyltransferase)
- MYOD1 (myogenic differentiation 1)
- CPT1A (carnitine palmitoyltransferase 1A)
- PIK3CA (phosphatidylinositol-4,5-bisphosphate 3-kinase catalytic subunit alpha)
- SRC (SRC proto-oncogene, non-receptor tyrosine kinase)
- NFE2L2 (NFE2 like bZIP transcription factor 2)
- ABCB1 (ATP binding cassette subfamily B member 1)
- MDM2 (MDM2 proto-oncogene)
- NQO1 (NAD(P)H quinone dehydrogenase 1)
- FLT3 (fms related receptor tyrosine kinase 3)
- G6PD (glucose-6-phosphate dehydrogenase)
- SLC15A1 (solute carrier family 15 member 1)
- TOP2B (DNA topoisomerase II beta)
- SETD4 (SET domain containing 4)
- TP53 (tumor protein p53)
- CYP1A2 (cytochrome P450 family 1 subfamily A member 2)
- AFP (alpha fetoprotein)
- SLCO6A1 (solute carrier organic anion transporter family member 6A1)
- BRCA1 (BRCA1 DNA repair associated)
- DNMT3A (DNA methyltransferase 3 alpha)
- LRP1B (LDL receptor related protein 1B)
- PPM1D (protein phosphatase, Mg2+/Mn2+ dependent 1D)
- BMP7 (bone morphogenetic protein 7)
- ABCC10 (ATP binding cassette subfamily C member 10)
- TGM2 (transglutaminase 2)
- CYP2C19 (cytochrome P450 family 2 subfamily C member 19)
- SLC22A17 (solute carrier family 22 member 17)
- COL1A2 (collagen type I alpha 2 chain)
- PNPLA3 (patatin like domain 3, 1-acylglycerol-3-phosphate O-acyltransferase)
- ABCC3 (ATP binding cassette subfamily C member 3)
- SLCO1B1 (solute carrier organic anion transporter family member 1B1)
- MAPK14 (mitogen-activated protein kinase 14)
- EDN1 (endothelin 1)
- UGT1A1 (UDP glucuronosyltransferase family 1 member A1)
- H2AX (H2A.X variant histone)
- ERCC1 (ERCC excision repair 1, endonuclease non-catalytic subunit)
- POLK (DNA polymerase kappa)
- ABCC5 (ATP binding cassette subfamily C member 5)
- FCGR3A (Fc gamma receptor IIIa)
- APEX1 (apurinic/apyrimidinic endodeoxyribonuclease 1)
- FASLG (Fas ligand)
- XPC (XPC complex subunit, DNA damage recognition and repair factor)
- FCGR2A (Fc gamma receptor IIa)
- KMT2A (lysine methyltransferase 2A)
- DOK5 (docking protein 5)
- ATM (ATM serine/threonine kinase)
- GSTM1 (glutathione S-transferase mu 1)
- FCGR3B (Fc gamma receptor IIIb)
- ABCC9 (ATP binding cassette subfamily C member 9)
- SDHB (succinate dehydrogenase complex iron sulfur subunit B)
- NTRK2 (neurotrophic receptor tyrosine kinase 2)
- BCL2 (BCL2 apoptosis regulator)
- CYP2J2 (cytochrome P450 family 2 subfamily J member 2)
- ALK (ALK receptor tyrosine kinase)
- MTHFD1 (methylenetetrahydrofolate dehydrogenase, cyclohydrolase and formyltetrahydrofolate synthetase 1)
- AKR1C3 (aldo-keto reductase family 1 member C3)
- BIRC5 (baculoviral IAP repeat containing 5)
- TGFB1 (transforming growth factor beta 1)
- BDNF (brain derived neurotrophic factor)
- SOD2 (superoxide dismutase 2)
- LINC00251 (long independently transcribed non-coding RNA 251)
- CYP2D6 (cytochrome P450 family 2 subfamily D member 6 (gene/pseudogene))
- CDKN1B (cyclin dependent kinase inhibitor 1B)
- ABCC4 (ATP binding cassette subfamily C member 4 (PEL blood group))
- XRCC1 (X-ray repair cross complementing 1)
- GATA3 (GATA binding protein 3)
- CYP2C9 (cytochrome P450 family 2 subfamily C member 9)
- IGHMBP2 (immunoglobulin mu DNA binding protein 2)
- CYP1A1 (cytochrome P450 family 1 subfamily A member 1)
- CBR1 (carbonyl reductase 1)
- GPX3 (glutathione peroxidase 3)
- PIK3CG (phosphatidylinositol-4,5-bisphosphate 3-kinase catalytic subunit gamma)
- ALDH3A1 (aldehyde dehydrogenase 3 family member A1)
